abnormal intracellular organelle morphology
Mus musculus, Mouse Genome Informatics, Mammalian Phenotype annotations of single-gene genotypes

any anomaly in the structure of the organized components of distincive morphology and function that occur within a cell

Identifier: MP:0014239
Parent terms: is a abnormal cell morphology
Child terms with annotated genes: abnormal cell nucleus morphology (232); abnormal sarcomere morphology (78); abnormal inner hair cell synaptic ribbon morphology (8); abnormal platelet dense granule morphology (25); abnormal synaptic vesicle morphology (52); abnormal melanosome morphology (45); abnormal mitochondrial morphology (217); abnormal acrosome morphology (161); abnormal endoplasmic reticulum morphology (54); abnormal epidermal lamellar body morphology (13); abnormal alveolar lamellar body morphology (32); abnormal Golgi apparatus morphology (20); abnormal peroxisome morphology (8); abnormal platelet alpha-granule morphology (9); abnormal ribosome morphology (2); abnormal cell cytoskeleton morphology (101); abnormal vacuole morphology (67); abnormal chromatoid body morphology (3)
Further genes annotated only to more specific terms: 921

Genes whose perturbation gives this phenotype (7):
- Aatf (apoptosis antagonizing transcription factor): Aatf<Gt(pGT1.8geo)3Pgr>/Aatf<Gt(pGT1.8geo)3Pgr> PMID:11071758
- Atg7 (autophagy related 7): Atg7<tm1.1Tchi>/Atg7<tm1.1Tchi> PMID:15866887
- Chmp5 (charged multivesicular body protein 5): Chmp5<tm1Gho>/Chmp5<tm1Gho> PMID:16567502
- Dym (dymeclin): Dym<Gt(GTR1.3)1Rul>/Dym<Gt(GTR1.3)1Rul> PMID:18852472
- Lats2 (large tumor suppressor 2): Lats2<tm1Noj>/Lats2<tm1Noj> PMID:17478426
- Plod3 (procollagen-lysine, 2-oxoglutarate 5-dioxygenase 3): Plod3<tm1Soin>/Plod3<tm1Soin> PMID:15377789
- Sypl1 (synaptophysin like 1): Sypl1<tm1b(KOMP)Wtsi>/Sypl1<tm1b(KOMP)Wtsi> PMID:37607933
